Organism: Homo sapiens
Source: Harmonizome dataset DISEASES Text-mining Gene-Disease Association Evidence Scores
Set type: disease
Association: gene-disease associations from automated text-mining of biomedical literature
Measurement: association by text-mining

Genes (1584):
AFP, GPC3, TP53, ALB, F2, AKT1, CASP3, BAX, CCND1, CYP1A1, PCNA, GOT2, GOT1, STAT3, CDH1, BIRC5, TAT, GGT1, GSTA1, AHR, GSTA4, GSTA2, HBE1, GSTA3, SHC3,
MTOR, MMP2, MET, IFNA1, TNFSF10, MMP9, IGF2, ALPG, ALPP, ALPL, MAT1A, VEGFA, CDKN1A, TERT, CCL15, PROM1, KRAS, JUN, BCL2L1, ZHX2, ANXA5, CASP8, GNMT, TGFB1, KRT19,
CASP9, IFNL3, PSMD10, MAT2A, GLUL, CD81, CDKN2A, TF, CD34, HRAS, KRT7, INS, CYP2E1, ASGR1, ASGR2, PTEN, CD4, HIF1A, HK1, FN1, CCNB1, IL6, PTGS2, TNF, ELANE,
CTNNB1, FOXM1, LAPTM4B, RGN, FTL, EGFR, PARP1, SPP1, FTH1, XIAP, RASSF1, FOS, BSG, ABCB1, CDK4, CD44, HNF1A, SMUG1, CYP1A2, HSPA4, CDK2, DLC1, GSTP1, PNMT, HNF4A,
CYP2B6, ARNT, FASLG, FAH, GGT2P, EPCAM, COL18A1, IL2, HFE, MDM2, MYC, ODC1, GOLPH3, KRT8, BECN1, PNPLA3, DNTT, SOD2, CDK1, G6PC1, CAT, DLGAP5, CDH2, NQO1, KLF6,
IGF2R, PPARG, HDGF, NR3C1, NR1H4, PKM, PPIG, MAPK8, URGCP, KDR, TM4SF5, RAF1, HPSE, COPS5, KRT18, MAGEC2, SRC, SLCO1B3, IGF1R, HPR, INSR, ASS1, HTATIP2, GSTM1, SMAD3,
ABCC3, H3-7, IQGAP2, STAT1, DNMT3B, GPX1, HP, IGF1, H3-3B, H3-3A, PEG10, PLAU, DNMT1, AKR1B10, FOXP3, HK2, SERPINA1, FGF2, GLB1, GAPDH, PPAT, ABCG2, MGAT5, ABCB4, ALDH3A1,
HDAC9, IFNAR2, BCL2, OAZ3, HAMP, STARD13, PPARA, SREBF1, IRS1, CPS1, SMAD2, FZD7, SKP2, CDC25C, XRCC1, EPHX1, GPX4, MIR221, FASN, GPX5, ANGPT2, NBPF10, MTDH, NR1I3, ABCC2,
IFNA2, HLA-A, CCNG1, MIR21, ACTB, HPX, NR1I2, NOTCH1, DNAH8, AR, EIF2AK3, CYP3A4, ESR1, THY1, ACTG1, LAMTOR5, DDIT3, COMMD7, MIR146A, FLT1, EZH2, MAGEA3, CD86, DKK1, POLR2E,
AXIN1, NCAM1, VWCE, UGT1A9, TSPO, SMAD4, HDAC1, OCM2, SLC10A1, RPS6KB1, GLI1, PKLR, ALDOB, SERPINB1, MICA, HLA-C, UGT1A7, CDH17, TIMP2, CALM1, RUNX3, HBA1, HBA2, OCM, CALM3,
CSN1S1, CALM2, DECR1, FGFR4, ATG5, FGL1, TTR, YAP1, CD80, SMYD3, SERPINA7, HMGCR, ARG1, SULF1, RXRA, AIFM1, ENGASE, GSTM2, UCKL1, IGHV3-30, PTPRE, ABCB11, GOLM1, CDK14, MIR214,
ICAM1, JAK1, SULF2, UCK1, SEBOX, SALL4, NFKBIA, FADD, SMAD7, KRT20, CLTC, TIMP1, CTSD, HMOX1, MACC1, TNFRSF10B, HSP90AA1, BCL2L11, MDK, RNASEH2A, APOA1, CDKN1B, CLDN1, SIRT1, NRAS,
CDC25A, PLPP5, UGT1A1, MMP7, PTPN11, CRYZ, IL1B, MAPK3, SST, BCHE, CLDN10, HGF, ANXA2, FGF1, PLK1, MGAT3, GSTT4, BIRC2, GSTT1, FGF19, SOCS1, YY1AP1, CAV1, ARHGAP18, GADD45A,
CBX4, UCK2, SERPINC1, CLDN7, BHMT, OTC, PLG, TXN, PDCD4, TFRC, CIP2A, GFER, CDC42, TYMS, NFE2L2, RUVBL2, CHD1L, NANOG, EIF4EBP1, H2AX, SOCS3, AZIN1, LDLR, CP, CXCL8,
STMN1, DLK1, GABRE, NCOA5, KLRK1, IGFBP3, APOB, SLC2A1, CFH, GPR148, LECT2, UGT1A3, UGT1A5, ETS1, CAD, HLA-B, MIR222, HAVCR1, ARID2, SNN, CD68, REG3A, AKR1B1, EEF1A1, SP1,
SRF, TWIST1, SFRP1, MTA1, RAC1, TYMP, RASSF5, ABCC4, SCD, LEP, TLR3, IGFBP1, ALDH2, HSP90B1, RB1, TDO2, ASPH, RAC3, GZMB, GCG, TCP10L, JAK2, UGT1A4, MCM3, ZNF689,
ARHGAP1, CEACAM1, CORO1C, SLC22A1, CDK6, CXCL12, CRP, TCN1, ATG7, EGR1, ECHS1, MTTP, KIF1B, CTSB, GSK3B, TLR4, ITGB1, CDKN1C, CXCL17, TFCP2, FUT8, LIN28B, ZEB2, AHSG, UBD,
SOS1, MMP14, B3GAT2, EPHA2, DIABLO, F8, ERBB2, SLC5A5, SERPINB3, CENPA, DDX21, ADRA1D, SNAI1, PXN, STAT2, CSF2, SERPINA4, PRDX5, BMI1, MUC1, FHIT, ELAVL1, HPGDS, FTO, MCM7,
MIR130B, CCT3, SLC35A2, CYP1B1, MMP1, PTPN12, MAPK9, DKK4, ACOX1, TNS1, CHEK1, UGT1A10, MAGEA1, UGT1A8, G6PD, PTPRD, GSR, GAGE12I, MIR96, VPS35L, HPD, NCK1, CHGA, DEPDC5, CLEC3A,
KLF8, PHB1, DPYD, CD83, RPS6, CLEC2B, HEPN1, TNFRSF6B, ESM1, HMGB1, HCCS, MDH1, GADD45B, CD24, GCLM, CPB1, NDRG2, CCN2, HLA-DPA1, EGFL7, TICAM2, SH2D4A, CREB1, JAG1, IGF2BP3,
SRY, TGFBR1, CXCR4, EIF5A2, NT5E, CCNE1, MIRLET7C, DNMT3A, ING3, ALDOA, MMP10, SLCO1B1, MGAT4A, ATF4, PTPA, ABCC1, TGFBR2, POR, IL10, NDUFA9, H2AC20, H2AC18, H2AC19, CLEC10A, MAT2B,
CYP7A1, GAGE1, MDH2, SQSTM1, PLP2, YBX3, MIR17, TMBIM4, ENPP2, SCARA5, LPA, MIA2, NR0B2, ALPI, EIF2S1, MIR223, CDKN3, COASY, CSNK2B, PAK1, CXCL10, AKR1A1, NDRG1, MANEA, ERN1,
MAP2K7, UGT1A6, ATF6, ERAS, H1-0, KEAP1, TOP1, SLCO2B1, CDK20, CDC25B, GOT1L1, CLIP2, S100A4, CYP2A6, AURKB, HDAC3, BIRC3, E2F3, ZSCAN32, IQGAP1, EIF5A, ANGPTL4, IGDCC4, OCLN, RBP1,
TRIM44, SSTR2, SSX1, ATM, IFNAR1, JTB, HSPA9, HSPA1B, CCNA2, OXCT2, ACTBL2, ZEB1, LDHA, PGK1, NFIA, XRCC6, CAPNS1, PYGB, PIM3, MIEN1, CTTN, ATIC, PKN1, PYGL, MTSS1,
ID1, SND1, MAP4, F3, RPLP0, ST6GAL1, HSPA1A, MAL2, SGF29, MGMT, NFIB, E2F1, IRF9, MNT, TFR2, ENO1, RTF1, CDC6, NFIC, DACT2, PGRMC1, MCM2, BNIP3, LGALS1, GJB1,
ZNF267, LASP1, VEGFC, CD82, XPO4, CFLAR, PDIA3, TEP1, E2F8, TOP2B, CDSN, MGAT4B, FOXO1, CCND2, GZMA, ACTR1B, APOE, HIVEP3, PRAP1, ITGA2, CCR6, TM4SF4, DEDD2, CNN1, HINT2,
CDK5RAP3, PYGM, PEBP1, YY1, CISH, HNRNPK, FOXA3, LGALS4, ITIH4, RAB15, H4C13, H4C16, FGFR1, XAF1, SCARB1, ETS2, GHR, ACP3, PRF1, PRKAR1A, ALDH3B2, BIRC7, HEPACAM, GUSB, NME2,
MPZL1, SDC2, ZBTB7A, CDHR2, P4HB, SARNP, TFAP4, PINX1, CES1, VNN3P, SPINT2, AREG, ANGPT1, KAT2B, CEBPD, SALL3, SOX2, GCLC, PIM2, ST6GAL2, CCL20, CYTH3, DUSP28, DUSP21, LIN28A,
CHP2, RBP5, FAM9C, FST, RPL36A, FHIP2B, ARHGEF39, MSGN1, ASB4, PNLIPRP3, NFIX, WWOX, TNFRSF10A, PLK4, RCHY1, ITGA6, CYP2C9, NUAK1, TAGLN, TNFRSF1A, WEE1, FGFR2, IL4, LGALS3BP, PTTG1,
NOTCH4, MIB1, RIGI, REL, IRF1, RIDA, FTCD, EFNA1, ACSL4, CREB3L3, FBLL1, CABIN1, ZFHX3, NEK6, MT1M, GJA1, GDF2, CALR, MIR145, RBMS1, EZR, ATP6V0C, TFDP2, SERPINE1, PPIA,
CCL2, ADH4, YBX1, LYPD4, GBA1LP, AIFM3, MIR4273, TRIM35, HINT3, ZBTB11, SERTAD2, FAM43B, SPDYA, CEP83, HNRNPC, PEMT, VIM, TIMP3, VDAC3, TGFA, B3GAT1, MRM3, MMP3, PIK3CA, ITGA5,
TNFSF9, H2AC8, H2AC4, SCD5, EFNB2, POLI, CYP3A7, EHHADH, ERCC2, FNDC3B, ZDHHC2, WNT1, FOXA2, TYRO3, CTLA4, SERPINF2, CYB5A, EPO, AGT, MIR183, GCK, TAP1, ALDH3B1, CXCL6, SMC4,
CRYL1, FOXA1, BMP4, SPRY2, HSF1, PSMB4, ATF5, STAM, RELA, GRB2, WNT10B, TOP2A, TAX1BP1, UBE4B, MAPRE1, FURIN, C19orf48P, STK11, MYRIP, PRB4, FAM133A, PLA2G1B, ADAM17, TRIM33, TRIM24,
CASP2, CHKA, DVL2, ADH5, FBXW7, S100A11, ACLY, PFKFB2, MATN2, TIAM1, AXL, TAGLN2, GABARAP, WNT3A, EIF3I, MZF1, MTF1, BTBD7, WNT3, HNRNPDL, AGO2, BTG2, CDK7, NLK, LAPTM4A,
DTYMK, DIO3, XRCC3, GPT2, CD69, JUND, CLIC1, ANXA1, LPO, OPN5, ONECUT1, LPCAT3, IRS2, TIPRL, KIF14, CTPS2, IL18, PTCH1, MAP2, OPN3, PTPN3, PRDX2, DEFB106B, TNRC6B, SPRY1,
MAPK14, HSPA5, CKAP4, EPHB4, ADH1B, ENTPD2, CCDC25, SPRTN, TOP3A, CCR1, PPP1R12A, SIX1, PLA2G12B, LGALS3, FOSB, SPINK1, CD40, ACSS2, CCL5, H4C3, H4C2, H4C1, H4C6, H4C5, H4C4,
H4C12, H4C11, H4C9, H4C8, H4C15, DKK3, TPX2, LOX, H4C14, SLC25A13, ACSS1, NPM1, GLYATL2, CPQ, LRG1, TNS2, ATP2C1, SREBF2, FGF21, NUCLEOLIN, SLC25A1, ATP5IF1, IL6ST, NTS, MLH1,
CYP2F1, MYD88, SLC2A2, GLOD4, C3, GADD45G, SLC22A7, CLIP1, MAGEC1, HINT1, TRADD, MOGS, CARD17P, RPS5, BLVRB, PFKFB3, MMP13, CYP4B1, AKR1C1, KTN1, MIF, RPS15A, ARHGDIA, PAOX, LGALS7,
CTSS, PALMD, MCTP1, DCXR, NIN, SSTR3, GDF15, MICB, ROCK1, GSTM3, BIN3, CLDN4, TBP, ZNF177, RFC4, HDAC2, PCK2, CSRP1, MKI67, SERPINB6, MT1G, CAMK1, ATR, CENPF, WIF1,
B2M, TSPY1, EPHA7, EEF1A1P6, SMAD6, MTHFR, BACC1, FDFT1, ARF6, FZD1, TOX, STARD7, OPTN, ISG20, TROAP, JUNB, MIR22, TSPYL2, PREX2, TYK2, PFAS, MIR192, OGG1, AKT2, ROMO1,
AKIRIN2, TXNRD1, DDX3X, MIR26B, ITGAV, ATF3, ADK, TPI1, MX1, PFKM, SATB1, SETD4, PCK1, PPIB, POPDC1, IDH2, TLN1, EBAG9, KLF17, SERPINA5, MT1F, PLK2, IFI27, VASH2, HNRNPA2B1,
SHBG, EEF1A2, SFRP2, SAV1, BNIP1, PPA1, ABCB6, MAFG, DICER1, MT1A, CSE1L, PRDX3, OSGIN1, PAK4, S100A6, TFPI, IL24, API5, CTRL, CDC37, PTGR1, SMARCAD1, CCDC158, PRDX1, SRM,
ZNF79, RACK1, CD151, MIR15B, LY6E, DDX5, LEPR, ATAD2, GALNT14, BAMBI, HNRNPAB, TERF1, TSPO2, CNIH4, ADAM10, ANAPC1, PRKDC, SHH, HTRA2, RARB, CAPN2, ENTREP3, HDAC4, YWHAB, ZG16,
SDC1, USF1, TNFRSF18, PPP1CA, PSMC6, CXCR3, PGF, KMT2B, SMR3B, AICDA, ASH1L, MOGAT1, SSTR5, DCN, HGFAC, FBL, PPT2, TRIM14, PER2, MAP1LC3B, LRRC1, AQP8, TWIST2, IRF2, STK26,
GMDS, GLI2, TSPY3, NDUFA13, TSPY10, ISG15, FLT3, TCP10L3, TSN, PDCD1, ABCC13, NRSN2, YTHDC2, TRIM58, LATS1, TFPI2, AKR1C2, XRCC5, CRY1, ALDH1L1, MSH2, APOC3, TXNDC5, MAP2K1, NME1-NME2,
INTS3, B4GALNT1, PLPBP, LCN2, TCEA2, HMGA2, IL1A, PSMC3, XBP1, SLC40A1, ADAR, GNAO1, ADA, PRPF19, ITGA1, PAGE1, MBD2, VMP1, OR4F29, PSMG2, ALG1L1P, TMEM82, ARB2A, GPT, ASNS,
NECTIN2, GDA, EPHB3, UGT2B7, APOA4, VDR, GAL3ST1, BAG3, NAA10, PBK, SULT2B1, THRA, PCYT1A, CYP4X1, ARL16, SETD1A, PROX1, GPRC5A, FAXDC2, APAF1, SLC39A14, CYLD, BUB1B, LPAR1, LRRC28,
ANG, RASL10B, KLHL35, POLR2K, TCN2, MGAM, MIR10B, IL2RA, TLR2, RPS27A, ILK, CPT1A, CD40LG, TLR9, CTAG2, SENP6, LIPE, CCR5, IGFBP7, FUT6, RYK, RND3, IGF2BP1, RPL36AL, SGTB,
SEC62, THEM4, MIR25, SNAI2, PLEKHF2, OAZ1, MDM4, MAGEB1, CYP2D6, DCK, ANK1, SLC25A20, GMPS, LSM12, PTGER4, PDGFC, DDX19B, MIR203A, CCL13, DDR1, CEACAM6, ARID1A, DEK, MST1, SLC16A3,
TDRD5, MRE11, SULT1A4, CTPS1, GPI, GSS, BCORL1, EPAS1, KIF15, PDGFRB, TP53INP1, DHRS2, ACOT12, LARP1, MIR185, XPC, GPD1, RHAG, XPO1, CASP7, NELFE, HAS1, GC, ALLC, FGL2,
FDPS, RPL24, RARA, DES, DPAGT1, RCOR3, SPMAP2, POTEI, BAGE2, RAC2, ING1, BTRC, MIR98, OAT, SCP2, DPP4, CPB2, KLF10, HOXA13, GTF2H1, ENTPD5, EDIL3, MAP3K2, THBD, ROCK2,
ITGB4, COPA, LMNB1, POLR2C, AK5, NEK2, CBR1, RAB5A, NOTCH3, VCP, THBS1, SERPINA6, SPHK1, RPS6KA3, HDLBP, ENG, FRMD1, LSM10, BUB3, CKS2, HEATR6, ALDH6A1, TIE1, FBP1, SCGB1A1,
TIGAR, CKS1B, ROCK1P1, GFUS, HSPD1, BASP1, PLCG1, MAPT, MFN2, NPY1R, NFYA, SYP, SIAH1, PNP, PRSS22, CA3, CRY2, DUSP1, ITGB8, CYP2D7, VWF, SMARCA2, PSMD12, PIDD1, CLEC4M,
SYT13, PPARD, TNFRSF12A, LPAR3, OTUD7B, FSCN1, SIRT3, PLCH2, SDS, NCR3, SSX5, ERGIC2, NEDD9, MIR95, SRSF1, PRPS2, TCIM, ACSL5, DNAJB1, GGH, CD46, PPP1R13L, RECK, EIF4E, ERCC1,
CDKN2B, NAP1L5, SLC27A3, SMS, SMPD1, LDHB, APOA2, CCL4, CPD, IMP3, CCND3, CYP4F3, NAT2, FCRLB, DLEC1, ENO2, ERP29, ERLIN2, TJP1, RET, FABP1, GLS2, TRMT9B, DMRTA1, CCR2,
PTGES, CDCA7L, CTDSP1, DOHH, UPRT, ABCE1, NID2, HPRT1, TEAD4, IL7R, SLC25A51, SRSF3, TMEM9, ATG4D, SULT1A1, PTMS, TALDO1, SERPINI1, IFNA5, LOC102724852, NPAS2, NPRL2, HPN, CDAN1, LCK,
TIPE2, RPS10, TM6SF1, IL10RB, EPHA6, KIFC1, IFNB1, RBKS, EFNA4, ITIH2, DAB2, CASP4, VASH1, BCL9, DAB2IP, CDH13, PDGFB, AEN, AHRR, MAPK1, FADS2, CD276, CCN1, M6PR, ATP5PB,
LAP3, CDS2, RFX1, B4GALT5, EAF2, AGO1, SFN, HMGA1, NAAA, PYM1, PTPN1, MIR9-1HG, NR5A1, NOX4, PAPSS1, C1QBP, MIR93, DUSP9, RHBDD1, PDS5B, UNG, PRL, UACA, PLAT, TPTE2,
HSPB6, GLYATL1, SYAP1, GNG10, THOC1, STMN2, LYVE1, CDX2, ALDH3A2, ILDR2, TP53I11, FSTL3, TRIM22, MAPK11, KISS1, SGTA, SNORA29, SIRPA, GCNT3, MPIG6B, ANXA10, HAL, ASL, PTHLH, AKT3,
PRPS1L1, ADSL, VCAM1, TUBA1C, CCNC, CYP51A1, GGCX, AMBP, DYNC1I1, RAB6B, PAH, MTAP, TGOLN2, PRDM2, DAPP1, LRP6, RARS1, TUSC1, PTPRK, KIR2DL3, HPGD, SON, ALDH1A3, CD163, PBLD,
MRPL3, RRM2, AMFR, CCNE2, MVP, ERGIC3, ARNT2, SORBS3, DKK2, REG1A, FUBP1, CSTA, FHL2, TBL3, EPHB6, EMP2, MIR191, BMX, TSG101, FOXP2, ABCC5, APOBEC3G, PRRC2A, IFT88, SPOCK1,
SAT1, CTBP1, CDC20, MAGEB2, SAA1, CLVS1, MCM9, NUP54, CBLB, LMCD1, LOXL2, ZNF135, RNASE1, HIC1, SSTR1, H2BC26, SFRP5, ABCA1, LIG1, GSK3A, SCAF4, UBTF, H2BC18, CELF1, MOB1B,
EIF3G, SARS1, GLIPR2, OAZ2, SYK, PERP, PLIN2, MIR210, HSPB1, AMACR, H2BC1, SLC16A4, PPP2CA, H2BC5, H2BC9, SCRIB, FAT1, MARVELD2, PAGE5, PRKACA, DNER, PRKCA, AGR2, PCSK1, ADGRV1,
CCKBR, CLDN5, H1-6, USP18, TRAF2, SHCBP1, NOP53, FOXP1, RIT1

Gene set: liver carcinoma
A liver cancer that has_material_basis_in epithelial cells. (Human Disease Ontology, DOID_686)
